Transcription factor: ZNF835 (zinc finger protein 835)
Species: Homo sapiens
Database: ChEA3 tissue library, colon
Content: genes co-expressed with the factor in samples of this tissue

Co-expressed genes (300):
WDR17, CACNA1A, SCRG1, MCF2L2, RP11-386I23.1, RP11-74M13.4, SLC1A6, KLRD1, GRM6, RP11-58E21.1, AP003068.18, KIR3DX1, ZNF99, PPP5D1P, PKD1L2, OLAH, TOGARAM2, CFAP251, NEGR1, PGBD4, RHD, CFAP221, HNRNPA1P54, SEC14L6, BTBD7P1,
ZNF333, ADGRD2, XKR5, NANOG, CLN5, KIF6, TMPRSS11B, ZNF382, FBXO15, EML6, ZKSCAN3, GPR137C, ASPA, YWHAQP5, TTC7B, C2orf81, CCDC144A, KCNA7, MAGI2, CFAP69, ADAM32, CYP46A1, ZNF626, MTND1P10, ERVW-1,
PCDHA4, RP11-484L7.1, PCDHA10, RP5-1000K24.2, ZDHHC15, CASP14, TCAF2, TRMT9B, ZC3H11D, FGF13, CCDC122, CCDC169, GLB1L3, CLLU1, BSND, CTCFL, SLC25A45, PLEKHD1, RPS4XP5, PLA2G4D, EFCAB12, ZNF493, PATE4, CDC20B, SPTLC3,
RGSL1, AP006285.1, AP006285.2, SSTR2, ZNF568, CRB1, PPM1K, SERPINB10, RILPL1, TBC1D7, NXNL2, OPRM1, RP11-44F14.1, MORN3, MTRFR, MGAT4C, ZNF284, LINC02898, OPA3, NPFFR1, ZNF385D, PLA2G2C, SRD5A1, MTCO3P21, ZNF445,
KIAA2012, KIN, ACADL, TNFRSF9, ZFP42, SLITRK5, ZNF780A, CYP4F8, UNC13C, CCL16, SLC36A3, TCTN1, GALR1, L2HGDH, LCMT2, RBM22P2, HRH4, PARP15, TRAPPC3L, IQCF3, HTN1, SPATA6L, SLC9B1, CHST12, GBP1P1,
SLFN12L, SLC7A14, SLC22A2, SAG, ATAD3C, FAM228B, ST8SIA5, AC008132.13, AP4S1, NTRK3, TMC2, EFCAB6, SFXN2, ZNF716, DNMT3A, EFHC1, SRARP, ZNF471, CSMD3, RP11-169L17.3, CYB5R5, PINLYP, DRC8, TEX35, OR7D2,
USP8, HTRA4, EPPIN, MYCBPAP, FBXO48, ZNF542P, POTEC, INTU, DYNAP, EFCAB10, ZNF891, ABCA9, CTD-2554C21.2, RP11-402K9.1, ZNF268, SFT2D3, CYP1A2, CIMIP5, AP002962.1, CACNG8, TCF23, CDH7, CFAP107, CCDC30, BEND2,
CNR2, ZYG11A, CACNB4, GRM1, ZNF667, CTD-2062F14.2, GOLGA8IP, GLIPR1L2, TMEM213, TMEM78, MTO1, CNDP1, PCDHA9, AC008072.1, CDK4P1, PRDM14, KCNH5, KCNV1, OR11A1, GRM7, TMEM116, FAM153B, CCDC38, GTF2IP7, RP11-354K4.1,
FRRS1L, KYNU, RP11-484L7.2, SCD5, SHISA9, KCNB1, TPH2, SLC24A2, ZNF826P, C2orf92, CD300LD, FYB2, RP11-358L22.2, FAM221B, FAM221A, C12orf60, TECRL, OLA1P3, A2ML1, WTIP, LDHAL6CP, DENND2C, ZNF26, ZNF527, ZNF774,
FOXL2NB, ZNF426, UNC80, FGF12, SLC4A8, WDR93, PRND, ZNF419, ARHGAP28, TP63, DNAH5, VWA5B1, ORC6, ZSCAN30, AC092933.4, KARS1P3, ANKRD7, LCLAT1, ANKRD30B, RP11-809N15.3, SLC19A4P, ACBD7, CFAP74, HYAL4, DELEC1,
RP1-217P22.2, DSCAM, LMOD3, AGBL1, CTD-2206N4.4, ANKRD18B, OR4A49P, SLC35E3, WHAMMP2, ZNHIT3, SULT1C5P, SNTG1, PGBD2, RP11-99A14.1, C2CD3, OTUD6A, ZNF37BP, RCN2, STK33, RP11-583F2.1, PDE11A, ZNF480, ADAMTS16, TYR, ZBTB8B,
KCTD19, RP1-34L19.1, CHRNB4, ASB18, CRYBB2P1, ZFP82, PRLHR, NEK5, FBXO40, UNC45B, PDCD6IPP2, ZNF383, RP11-574M7.1, PXMP4, ZNF713, LRTM3, GNRHR2, APELA, MYLK3, TIGD1, LRRC74B, CPAMD8, FBXO24, GSTT4, ZNF554
